Organism: Homo sapiens
Source: Enrichr library DepMap WG CRISPR Screens Broad CellLines 2019
Set type: genes whose CRISPR knockout reduces the fitness of a cancer cell line
Resource: https://depmap.org/

Genes (327):
TBP, TSSK1B, DIAPH3, HAPLN4, C16orf95, LPAR2, SAP130, OPA1, MYF5, VPS37B, EFR3A, ZNF658, CA5A, HNRNPA0, ZNHIT1, DIDO1, TMEM167A, SGPP1, FURIN, CRK, OLIG3, SAMD4B, KIF18B, EAF1, NFE2L2,
SEPTIN2, LENG1, FSAF1, TMPO, NFKBIB, CAND1, RITA1, TTF1, COP1, TFB1M, OSBP, CDK4, LCE1E, RAD1, RBM4, GNG13, PABIR1, DDX39B, IGSF3, DNM1, CRAMP1, IRX3, MSL1, OR4A47, EPC2,
MRPL46, CTDNEP1, CHTOP, KCNJ4, TENT4B, MTFP1, RBM34, ZNF335, CAPNS1, CPAMD8, FCGR1BP, TRMT6, TFPT, UMPS, DUSP8, MRPS2, EGLN2, POLG, TRMT10C, MTERF4, MCM10, CYB5B, PPME1, OBP2A, CWC25,
CYB5R4, GTF2F1, DNAJB6, CARM1, AKT2, ADAT3, SLC25A18, PGM5, CEP55, CDCA3, GEMIN2, INS, HSD11B1L, BRAT1, REEP1, NUP188, KCTD10, ASF1B, GTF3C3, ZNF511, MRPS28, SIRT2, H2BC21, CCDC12, RANBP1,
PGLYRP1, LAMTOR1, ZNF469, PRX, NFYA, HOMER3, FZR1, TMEM121B, GGT1, RPL35A, TM7SF2, OXA1L, DMKN, VPS37C, C19orf47, SLC1A5, TBC1D10A, BRD1, EXOC2, VPS4A, GTF2H2, POC1A, ATXN7L3, MRPL24, CYFIP1,
SLC39A10, FOXL1, RPL26L1, PPP6R3, UBALD1, TMEM127, MRPL37, FOSL1, TAF4, LMNB1, KRT18, ASF1A, TWF1, STUB1, LCMT1, RNF31, ALX1, ZDHHC24, ELOF1, LLPH, GADD45GIP1, KMT2B, C19orf25, SSB, MINDY2,
GATAD2A, ANKS6, SEMA6B, ABT1, MOK, KRT17, LGALS14, MRPL51, TCF21, VPS72, ZNF133, TBX3, OGFR, FAM222A, IDH3A, ACTG1, IGF2, MRPL44, GATC, GAB1, SYT5, ITGB5, PIP5K1A, YPEL1, FOXF1,
MRPL23, LIN54, CEP152, SREBF1, PIGO, BCCIP, LDLR, PFDN4, PRODH2, FAM219A, EMC6, ODR4, ELAVL1, LIMS1, MGAT1, MRPL47, DPPA2, HCRTR1, RASD2, MAPKAP1, UBE2C, GPATCH1, RBX1, BRMS1, ISYNA1,
ATP5PB, KHSRP, CD276, C1orf159, TAF3, CTRB2, SYNE4, TUB, PARN, USE1, ATP5PF, JUN, PPP1R14B, GAB2, KLHL40, PYGO2, CEP68, FOXC2, TMEM185B, NSMCE4A, CTU1, CAMLG, PALB2, RPP25L, DPH5,
GLRX3, GON4L, DDX39A, C3orf38, ADPRS, ARMC6, ZFR, LTBP3, SUCO, FOXL2, RRAGA, ADAR, C16orf46, FDX2, DCAF15, TUBA3D, PGPEP1, APC, TMT1B, MRPL30, MED27, SMARCA4, ZNF155, SDHAF1, TSC22D2,
RANBP3, FLII, CCDC6, SELENOW, MEX3A, RPL13A, KRTAP5-9, PDCD6IP, PTCD1, TIPRL, TRAF2, FASN, FIS1, TAF1A, AAAS, POLR1G, JTB, ST13, ALX4, ARF6, CEACAM6, INPP5K, DCPS, FBXO21, BTF3,
TEAD3, WBP1L, ZNF622, NIPSNAP1, SBK1, SCN1B, CSNK2A3, MRGPRX1, PRAMEF5, SLC16A3, WDR48, CHCHD3, DPPA5, NPIPB5, ZC3H11A, MAP1LC3B, MRPL22, AMER2, SNRPB2, MCRS1, CCDC43, FBXO42, DNMT1, VPS54, PIK3CB,
ATG2A, ITGAV, MRPS18C, ATP5MG, CLDN5, WDR83, ADNP, EMC2, XRCC1, AHRR, ILK, NPIPB6, ABHD17A, ACACA, CHST5, NAA40, KIF20A, ARMC5, CPAP, PIK3R2, RND1, MEN1, SSH1, SH3RF2, INTS12,
XPOT, TRIR

Set: LN-18
